Gene list: LC-1-sq
Species: Homo sapiens
Database: Harmonizome dataset Sanger Dependency Map Cancer Cell Line Proteomics
Description: cell line derived from Squamous Cell Lung Carcinoma Tumour (Cell Model Passports, SIDM00300)
Link: https://cellmodelpassports.sanger.ac.uk/passports/SIDM00300
Set type: cell line
Association: gene-cell line associations by differential expression of genes across cell lines
Measurement: protein expression by mass spectrometry

Higher abundance (98):
- ABCC1 (ATP binding cassette subfamily C member 1 (ABCC1 blood group))
- ABCF3 (ATP binding cassette subfamily F member 3)
- ACAP2 (ArfGAP with coiled-coil, ankyrin repeat and PH domains 2)
- ACOT13 (acyl-CoA thioesterase 13)
- ACTR10 (actin related protein 10)
- AKR1C3 (aldo-keto reductase family 1 member C3)
- AKR1D1 (aldo-keto reductase family 1 member D1)
- ALDH3A2 (aldehyde dehydrogenase 3 family member A2)
- ATP1A1 (ATPase Na+/K+ transporting subunit alpha 1)
- ATP1B3 (ATPase Na+/K+ transporting subunit beta 3)
- BDH1 (3-hydroxybutyrate dehydrogenase 1)
- CASC3 (CASC3 exon junction complex subunit)
- CBR1 (carbonyl reductase 1)
- CBR3 (carbonyl reductase 3)
- CDK5R2 (cyclin dependent kinase 5 regulatory subunit 2)
- CREG1 (cellular repressor of E1A stimulated genes 1)
- CSNK1A1 (casein kinase 1 alpha 1)
- CXorf38 (chromosome X open reading frame 38)
- DAAM1 (dishevelled associated activator of morphogenesis 1)
- DARS2 (aspartyl-tRNA synthetase 2, mitochondrial)
- DCUN1D1 (defective in cullin neddylation 1 domain containing 1)
- DEPDC1B (DEP domain containing 1B)
- DERL2 (derlin 2)
- DYNLL1 (dynein light chain LC8-type 1)
- DYNLL2 (dynein light chain LC8-type 2)
- ERCC4 (ERCC excision repair 4, endonuclease catalytic subunit)
- EZH2 (enhancer of zeste 2 polycomb repressive complex 2 subunit)
- FCRLA (Fc receptor like A)
- FECH (ferrochelatase)
- FXR1 (FMR1 autosomal homolog 1)
- FXYD3 (FXYD domain containing ion transport regulator 3)
- FYTTD1 (forty-two-three domain containing 1)
- G6PD (glucose-6-phosphate dehydrogenase)
- GCLM (glutamate-cysteine ligase modifier subunit)
- GJA1 (gap junction protein alpha 1)
- GLA (galactosidase alpha)
- GSR (glutathione-disulfide reductase)
- GSTM2 (glutathione S-transferase mu 2)
- GSTM3 (glutathione S-transferase mu 3)
- H1-1 (H1.1 linker histone, cluster member)
- HSD3B1 (hydroxy-delta-5-steroid dehydrogenase, 3 beta- and steroid delta-isomerase 1)
- HSPA9 (heat shock protein family A (Hsp70) member 9)
- KATNAL2 (katanin catalytic subunit A1 like 2)
- KIF13A (kinesin family member 13A)
- KNSTRN (kinetochore localized astrin (SPAG5) binding protein)
- KRT10 (keratin 10)
- KRT16 (keratin 16)
- KRT6A (keratin 6A)
- L1RE1
- MAGEA4 (MAGE family member A4)
- MAPRE3 (microtubule associated protein RP/EB family member 3)
- MARK2 (microtubule affinity regulating kinase 2)
- MAST4 (microtubule associated serine/threonine kinase family member 4)
- ME1 (malic enzyme 1)
- MPHOSPH8 (M-phase phosphoprotein 8)
- NAMPT (nicotinamide phosphoribosyltransferase)
- NCKAP1 (NCK associated protein 1)
- NDUFAF7 (NADH:ubiquinone oxidoreductase complex assembly factor 7)
- NIT2 (nitrilase family member 2)
- OPA1 (OPA1 mitochondrial dynamin like GTPase)
- ORC2 (origin recognition complex subunit 2)
- PACSIN1 (protein kinase C and casein kinase substrate in neurons 1)
- PC (pyruvate carboxylase)
- PCYT1A (phosphate cytidylyltransferase 1A, choline)
- PGD (phosphogluconate dehydrogenase)
- PHF3 (PHD finger protein 3)
- PLA2G4A (phospholipase A2 group IVA)
- PLCG1 (phospholipase C gamma 1)
- PLD3 (phospholipase D family member 3)
- PLIN2 (perilipin 2)
- PPT1 (palmitoyl-protein thioesterase 1)
- PRR14 (proline rich 14)
- PSMD2 (proteasome 26S subunit ubiquitin receptor, non-ATPase 2)
- PUM3 (pumilio RNA binding family member 3)
- PYCR2 (pyrroline-5-carboxylate reductase 2)
- QRSL1 (glutaminyl-tRNA amidotransferase subunit QRSL1)
- RNASEH2A (ribonuclease H2 subunit A)
- RNF168 (ring finger protein 168)
- RPP14 (ribonuclease P/MRP subunit p14)
- RRAS (RAS related)
- RXRB (retinoid X receptor beta)
- SCAMP1 (secretory carrier membrane protein 1)
- SCPEP1 (serine carboxypeptidase 1)
- SCYL1 (SCY1 like pseudokinase 1)
- SEC62 (SEC62 preprotein translocation factor)
- SFN (stratifin)
- SFXN1 (sideroflexin 1)
- SLC39A6 (solute carrier family 39 member 6)
- SRXN1 (sulfiredoxin 1)
- TFAP4 (transcription factor AP-4)
- THOC3 (THO complex subunit 3)
- TMCO1 (transmembrane and coiled-coil domains 1)
- TRMT10C (tRNA methyltransferase 10C, mitochondrial RNase P subunit)
- TSPYL5 (TSPY like 5)
- UBXN7 (UBX domain protein 7)
- USP7 (ubiquitin specific peptidase 7)
- VCP (valosin containing protein)
- ZNF280C (zinc finger protein 280C)

Lower abundance (100):
- AK6 (adenylate kinase 6)
- AP3M1 (adaptor related protein complex 3 subunit mu 1)
- AXL (AXL receptor tyrosine kinase)
- BAD (BCL2 associated agonist of cell death)
- BANF1 (barrier to autointegration nuclear assembly factor 1)
- BUB1B (BUB1 mitotic checkpoint serine/threonine kinase B)
- C5orf24 (chromosome 5 open reading frame 24)
- CACTIN (cactin, spliceosome C complex subunit)
- CC2D1B (coiled-coil and C2 domain containing 1B)
- CD81 (CD81 molecule)
- CDCA5 (cell division cycle associated 5)
- CDS1 (CDP-diacylglycerol synthase 1)
- CEBPE (CCAAT enhancer binding protein epsilon)
- CHAF1A (chromatin assembly factor 1 subunit A)
- CHMP5 (charged multivesicular body protein 5)
- COA7 (cytochrome c oxidase assembly factor 7)
- DOCK7 (dedicator of cytokinesis 7)
- DRG2 (developmentally regulated GTP binding protein 2)
- DYNLT1 (dynein light chain Tctex-type 1)
- DZIP3 (DAZ interacting zinc finger protein 3)
- EIF4ENIF1 (eukaryotic translation initiation factor 4E nuclear import factor 1)
- ELMOD2 (ELMO domain containing 2)
- EPHB4 (EPH receptor B4)
- FAF1 (Fas associated factor 1)
- FCGBP (Fc gamma binding protein)
- FHL2 (four and a half LIM domains 2)
- GATM (glycine amidinotransferase)
- GNPAT (glyceronephosphate O-acyltransferase)
- GOLM1 (golgi membrane protein 1)
- GOSR2 (golgi SNAP receptor complex member 2)
- HLA-B (major histocompatibility complex, class I, B)
- HMG20B (high mobility group 20B)
- HNRNPDL (heterogeneous nuclear ribonucleoprotein D like)
- IRS4 (insulin receptor substrate 4)
- ISCA2 (iron-sulfur cluster assembly 2)
- ITPA (inosine triphosphatase)
- KANK1 (KN motif and ankyrin repeat domains 1)
- KDM5B (lysine demethylase 5B)
- LIMS1 (LIM zinc finger domain containing 1)
- MACROD1 (mono-ADP ribosylhydrolase 1)
- MDP1 (magnesium dependent phosphatase 1)
- METTL5 (methyltransferase 5, N6-adenosine)
- MRS2 (magnesium transporter MRS2)
- MTFR1 (mitochondrial fission regulator 1)
- MTR (5-methyltetrahydrofolate-homocysteine methyltransferase)
- MYH11 (myosin heavy chain 11)
- NDUFAF5 (NADH:ubiquinone oxidoreductase complex assembly factor 5)
- NKAP (NFKB activating protein)
- NOM1 (nucleolar protein with MIF4G domain 1)
- NOP9 (NOP9 nucleolar protein)
- NOTCH2 (notch receptor 2)
- NRP2 (neuropilin 2)
- OGFOD1 (2-oxoglutarate and iron dependent oxygenase domain containing 1)
- OR4A7P (olfactory receptor family 4 subfamily A member 7 pseudogene)
- OR7E7P (olfactory receptor family 7 subfamily E member 7 pseudogene)
- PCP4 (Purkinje cell protein 4)
- PDCD2 (programmed cell death 2)
- PER1 (period circadian regulator 1)
- PLEKHA1 (pleckstrin homology domain containing A1)
- PNISR (PNN interacting serine and arginine rich protein)
- POLDIP3 (DNA polymerase delta interacting protein 3)
- PPP2R2A (protein phosphatase 2 regulatory subunit Balpha)
- PRMT6 (protein arginine methyltransferase 6)
- PRPF39 (pre-mRNA processing factor 39)
- PTPRA (protein tyrosine phosphatase receptor type A)
- PXK (PX domain containing serine/threonine kinase like)
- RAB1B (RAB1B, member RAS oncogene family)
- RAB23 (RAB23, member RAS oncogene family)
- RAB3B (RAB3B, member RAS oncogene family)
- RBM15B (RNA binding motif protein 15B)
- RBM38 (RNA binding motif protein 38)
- RPAP2 (RNA polymerase II associated protein 2)
- RRP36 (ribosomal RNA processing 36)
- RXRA (retinoid X receptor alpha)
- SAPCD2 (suppressor APC domain containing 2)
- SCAF11 (SR-related CTD associated factor 11)
- SERF2 (small EDRK-rich factor 2)
- SETD7 (SET domain containing 7, histone lysine methyltransferase)
- SH3BP4 (SH3 domain binding protein 4)
- SHOC2 (SHOC2 leucine rich repeat scaffold protein)
- SKP2 (S-phase kinase associated protein 2)
- SLC23A3 (solute carrier family 23 member 3)
- SLC25A22 (solute carrier family 25 member 22)
- STX10 (syntaxin 10)
- STX18 (syntaxin 18)
- TBC1D23 (TBC1 domain family member 23)
- TIGAR (TP53 induced glycolysis regulatory phosphatase)
- TMEM87A (transmembrane protein 87A)
- TPM2 (tropomyosin 2)
- TRIP13 (thyroid hormone receptor interactor 13)
- TRMT2B (tRNA methyltransferase 2B)
- TTC33 (tetratricopeptide repeat domain 33)
- UBFD1 (ubiquitin family domain containing 1)
- UBL3 (ubiquitin like 3)
- USP48 (ubiquitin specific peptidase 48)
- VMP1 (vacuole membrane protein 1)
- VPS51 (VPS51 subunit of GARP complex)
- ZNF121 (zinc finger protein 121)
- ZNF24 (zinc finger protein 24)
- ZNF566 (zinc finger protein 566)
